# serine-type endopeptidase inhibitor activity

Organism: Homo sapiens
Source: Gene Ontology annotations
Aspect: molecular function
Evidence codes: IBA biological aspect of ancestor; IDA direct assay; IEA electronic annotation; IMP mutant phenotype; ISS sequence or structural similarity; NAS non-traceable author statement; TAS traceable author statement

Binds to and stops, prevents or reduces the activity of a serine-type endopeptidase.

Genes annotated directly (44):
- SERPINI1 (serpin family I member 1): enables, IDA PMID:19285087; IDA PMID:9442076; IEA; IBA
- SERPINC1 (serpin family C member 1): enables, NAS PMID:12878203; TAS; IEA; IBA
- APP (amyloid beta precursor protein): enables, IDA PMID:10652580; IEA
- SERPINA7 (serpin family A member 7): enables, TAS PMID:3094014; IEA; IBA
- SERPINB8 (serpin family B member 8): enables, IDA PMID:8530382; IEA; IBA
- SERPINB9 (serpin family B member 9): enables, IDA PMID:11485349; IDA PMID:8910377; IEA; IBA
- SERPINB4 (serpin family B member 4): enables, IDA (has input CTSG; has input CMA1) PMID:12949073; IDA (has input GZMM) PMID:21857942; NAS PMID:7589435; IEA; 1 more
- SERPINA6 (serpin family A member 6): enables, TAS PMID:3299377; IEA; IBA
- SERPINB7 (serpin family B member 7): enables, TAS PMID:9710452; IEA; IBA
- SERPINB13 (serpin family B member 13): enables, NAS PMID:10512713
- SERPINI2 (serpin family I member 2): enables, TAS PMID:10097100; IEA; IBA
- SERPINB2 (serpin family B member 2): enables, TAS; IEA; IBA
- SLPI (secretory leukocyte peptidase inhibitor): enables, IDA PMID:3462719; IBA
- SERPINA9 (serpin family A member 9): enables, IDA PMID:15489334; IEA; IBA
- SERPINA5 (serpin family A member 5): enables, IDA PMID:10340997; IDA PMID:15853774; IDA PMID:1725227; IDA PMID:2844223; 8 more
- SERPINA4 (serpin family A member 4): enables, TAS PMID:1334488; IEA; IBA
- WFDC2 (WAP four-disulfide core domain 2): enables, IDA PMID:23139753; IBA
- SPINT2 (serine peptidase inhibitor, Kunitz type 2): enables, IDA PMID:19185281; IDA PMID:25301953; TAS PMID:9434156; IEA; 1 more
- WFDC12 (WAP four-disulfide core domain 12): enables, NAS PMID:11779191; IBA
- SERPINB10 (serpin family B member 10): enables, TAS PMID:7592909; IEA; IBA
- SPINT1 (serine peptidase inhibitor, Kunitz type 1): enables, TAS PMID:9045658; IEA; IBA
- AGT (angiotensinogen): enables, TAS PMID:3397061; IEA; IBA
- SERPINA3 (serpin family A member 3): enables, TAS PMID:2404007; IEA; IBA
- APLP2 (amyloid beta precursor like protein 2): enables, IDA PMID:25301953; IEA
- SPINK5 (serine peptidase inhibitor Kazal type 5): enables, IDA PMID:10419450; IDA PMID:15680911; IBA
- SERPINE1 (serpin family E member 1): enables, IDA PMID:1695900; IDA (has input PLAU) PMID:21925150; IDA (has input PLAT) PMID:21925150; IDA PMID:8508955; 3 more
- SERPINB12 (serpin family B member 12): enables, IMP PMID:11604408; IEA; IBA
- A2M (alpha-2-macroglobulin): enables, IDA PMID:12538697
- SERPINA10 (serpin family A member 10): enables, TAS PMID:10460162; IEA; IBA
- PI3 (peptidase inhibitor 3): enables, TAS PMID:8476637; IBA
- SPINK9 (serine peptidase inhibitor Kazal type 9): enables, IDA PMID:19194479; IEA; IBA
- SERPINH1 (serpin family H member 1): enables, TAS PMID:1309665; IEA; IBA
- SPOCK1 (SPARC (osteonectin), cwcv and kazal like domains proteoglycan 1): enables, NAS PMID:14511383
- ANXA2 (annexin A2): enables, IDA (part of negative regulation of low-density lipoprotein particle receptor catabolic process; part of positive regulation of receptor recycling; has input PCSK9) PMID:22848640
- SERPINE2 (serpin family E member 2): enables, IDA PMID:19249338; IDA PMID:19855083; IMP PMID:19855083; IDA PMID:3997857; 2 more
- SERPINB6 (serpin family B member 6): enables, IDA PMID:17761692; TAS PMID:8415716; IEA; IBA
- SERPINA1 (serpin family A member 1): enables, NAS PMID:12878203; IDA PMID:15795238; IEA; IBA
- SERPINF2 (serpin family F member 2): enables, NAS PMID:12878203; IDA PMID:134998; TAS PMID:2433286; TAS; 2 more
- SERPINA2 (serpin family A member 2 (gene/pseudogene)): enables, TAS PMID:2842251; IEA; IBA
- SERPINB1 (serpin family B member 1): enables, NAS PMID:1376927; IMP PMID:31879982; IEA; IBA
- AMBP (alpha-1-microglobulin/bikunin precursor): enables, IDA PMID:10480954; TAS PMID:12817471; IDA PMID:16873769; IDA PMID:25301953; 3 more
- FURIN (furin, paired basic amino acid cleaving enzyme): enables, IDA PMID:10567353
- PCSK1N (proprotein convertase subtilisin/kexin type 1 inhibitor): enables, IBA; IEA
- SERPING1 (serpin family G member 1): enables, IDA PMID:11527969; IEA; IBA

Genes annotated directly: enables, IBA (12):
HRG, WFDC5, WFDC10B, MANSC4, WFDC11, SPINK7, WFDC13, WFDC3, WFDC9, WFDC10A, SPINK14, SPINK6

Genes annotated directly: enables, IEA (22):
ITIH4, ITIH2, ITIH3, CRIM1, WFIKKN2, ITIH6, WFIKKN1, ITIH5, COL7A1, HMSD, WFDC6, COL6A3, SPINT4, SPINT3, SPINK1, WFDC8, EPPIN, COL28A1, SPINK4, ITIH1, PAPLN, SPINK2

Genes annotated directly: enables, IEA; IBA (11):
SERPINF1 SERPINA11 SERPINB5 TFPI SERPINE3 SERPINB11 SERPINA13P SERPINA12 SERPINB3 SERPIND1 TFPI2

Shown not to apply (1):
- SERPINB13 : enables, IDA PMID:12504904

Identifier: GO:0004867
Parent terms: is a endopeptidase inhibitor activity
